Organism: Danio rerio
Source: ZFIN single-gene phenotypes, by affected structure or process
Aspect: biological process

Genes whose perturbation gives this phenotype (1):
- boc (BOC cell adhesion associated, oncogene regulated): (disrupted) WT + MO2-boc ZDB-PUB-050322-3; (disrupted) WT + MO1-boc ZDB-PUB-050322-3

Phenotype: dorsal/ventral axon guidance
The process in which the migration of an axon growth cone is directed to a specific target site along the dorsal-ventral body axis in response to a combination of attractive and repulsive cues. The dorsal/ventral axis is defined by a line that runs orthogonal to both the anterior/posterior and left/right axes. The dorsal end is defined by the upper or back side of an organism. The ventral end is defined by the lower or front side of an organism.
Identifier: GO:0033563
Synonyms: dorsal-ventral axon guidance; dorsal/ventral axon pathfinding; dorsoventral axon guidance
Parent terms: is a axon guidance
